Kinase: STK38 (serine/threonine kinase 38)
Species: Homo sapiens
Database: KEA3, PIPs library
Content: binding partners predicted by PIPs

Interacting proteins (23):
ARHGEF6 CBL CBLB CDC23 CDC25A FADD JAK1 LCP2 LSM8 MSN PRKCG RAF1 RAP1B RIGI RIPK1 SGTA STK24 STK25 STK38L TGFBR1 USP7 VAV1 WAS
